microRNA set: vesicle budding from membrane (GO:0006900)
Species: Homo sapiens
Database: miEAA, GO Annotations indirect mature

microRNAs (305):
hsa-miR-7-5p, hsa-miR-651-3p, hsa-miR-17-3p, hsa-miR-4458, hsa-miR-8062, hsa-miR-1249-5p, hsa-miR-4714-3p, hsa-miR-6789-5p, hsa-miR-106b-5p, hsa-miR-1205, hsa-miR-627-3p, hsa-miR-6733-3p, hsa-miR-345-3p, hsa-miR-192-3p, hsa-miR-30a-5p, hsa-miR-520g-3p, hsa-miR-17-5p, hsa-miR-25-3p, hsa-miR-4325, hsa-miR-766-5p, hsa-miR-107, hsa-miR-4651, hsa-miR-3169, hsa-miR-4524a-3p, hsa-miR-132-3p,
hsa-miR-4682, hsa-miR-92b-3p, hsa-miR-3529-5p, hsa-miR-4495, hsa-miR-4496, hsa-miR-6882-5p, hsa-miR-6822-5p, hsa-miR-4758-3p, hsa-miR-519a-3p, hsa-miR-4665-5p, hsa-miR-1277-5p, hsa-miR-3944-5p, hsa-miR-6127, hsa-miR-588, hsa-miR-6499-3p, hsa-miR-329-3p, hsa-miR-644a, hsa-let-7f-5p, hsa-miR-4476, hsa-miR-889-3p, hsa-miR-5011-5p, hsa-miR-128-3p, hsa-miR-6868-3p, hsa-miR-877-5p, hsa-let-7g-5p,
hsa-miR-7157-5p, hsa-miR-6133, hsa-miR-6793-3p, hsa-miR-454-3p, hsa-miR-8065, hsa-miR-548e-5p, hsa-miR-519b-3p, hsa-miR-31-3p, hsa-miR-4678, hsa-miR-30c-5p, hsa-miR-4775, hsa-miR-1252-5p, hsa-miR-32-5p, hsa-miR-1184, hsa-miR-4303, hsa-miR-92a-2-5p, hsa-miR-4776-3p, hsa-miR-548aw, hsa-miR-545-3p, hsa-miR-93-5p, hsa-miR-507, hsa-miR-130b-3p, hsa-miR-765, hsa-miR-548t-5p, hsa-miR-5699-5p,
hsa-miR-26b-5p, hsa-miR-223-3p, hsa-miR-561-3p, hsa-miR-548x-5p, hsa-miR-548g-5p, hsa-miR-495-3p, hsa-miR-4756-5p, hsa-miR-216a-3p, hsa-miR-148a-3p, hsa-miR-4310, hsa-miR-4510, hsa-miR-367-3p, hsa-miR-5586-3p, hsa-miR-1224-3p, hsa-miR-4472, hsa-let-7i-5p, hsa-miR-4799-3p, hsa-miR-1283, hsa-miR-6876-5p, hsa-miR-3189-5p, hsa-miR-6129, hsa-miR-202-3p, hsa-miR-6766-5p, hsa-miR-423-3p, hsa-miR-7106-5p,
hsa-miR-455-3p, hsa-miR-6769a-5p, hsa-miR-6509-3p, hsa-miR-218-5p, hsa-miR-324-3p, hsa-miR-30c-2-3p, hsa-miR-548az-5p, hsa-miR-3681-3p, hsa-miR-6769b-5p, hsa-miR-211-5p, hsa-miR-4519, hsa-miR-4768-3p, hsa-miR-140-3p, hsa-miR-152-3p, hsa-miR-622, hsa-miR-6838-5p, hsa-miR-6165, hsa-miR-548ah-5p, hsa-miR-1178-3p, hsa-miR-532-3p, hsa-miR-6077, hsa-miR-5007-3p, hsa-let-7e-5p, hsa-miR-143-5p, hsa-miR-4701-5p,
hsa-miR-654-5p, hsa-miR-20b-5p, hsa-miR-3125, hsa-miR-3140-5p, hsa-miR-30d-5p, hsa-miR-4735-5p, hsa-miR-4525, hsa-miR-497-5p, hsa-miR-2467-3p, hsa-miR-5694, hsa-miR-15b-5p, hsa-miR-3916, hsa-miR-4468, hsa-miR-7703, hsa-miR-19b-3p, hsa-miR-484, hsa-miR-4668-3p, hsa-miR-5683, hsa-miR-329-5p, hsa-miR-98-5p, hsa-miR-3150b-3p, hsa-miR-130a-3p, hsa-miR-1193, hsa-miR-32-3p, hsa-miR-323a-3p,
hsa-miR-340-5p, hsa-miR-362-3p, hsa-miR-6748-5p, hsa-miR-19a-3p, hsa-miR-92a-3p, hsa-miR-6868-5p, hsa-miR-2278, hsa-miR-524-5p, hsa-miR-519d-3p, hsa-miR-557, hsa-miR-623, hsa-miR-510-3p, hsa-miR-6785-5p, hsa-miR-608, hsa-miR-204-5p, hsa-miR-3666, hsa-miR-1260a, hsa-miR-124-3p, hsa-let-7c-5p, hsa-miR-6824-5p, hsa-miR-27b-3p, hsa-miR-6090, hsa-miR-4500, hsa-miR-205-5p, hsa-miR-1252-3p,
hsa-miR-301a-3p, hsa-miR-590-3p, hsa-miR-27a-3p, hsa-miR-5681a, hsa-miR-3646, hsa-miR-505-5p, hsa-miR-541-3p, hsa-miR-15a-5p, hsa-miR-519c-3p, hsa-miR-148b-3p, hsa-miR-548n, hsa-miR-224-5p, hsa-miR-5196-5p, hsa-miR-5010-5p, hsa-miR-3911, hsa-miR-1275, hsa-miR-4779, hsa-miR-16-5p, hsa-miR-106a-5p, hsa-miR-7-2-3p, hsa-miR-376c-3p, hsa-miR-6782-5p, hsa-miR-20a-5p, hsa-miR-6783-5p, hsa-miR-6797-5p,
hsa-miR-1-3p, hsa-miR-3128, hsa-miR-301b-3p, hsa-miR-3938, hsa-miR-379-5p, hsa-miR-876-5p, hsa-miR-548f-5p, hsa-miR-4528, hsa-miR-1226-3p, hsa-miR-6870-5p, hsa-miR-552-5p, hsa-miR-3163, hsa-miR-548aj-5p, hsa-miR-142-3p, hsa-miR-505-3p, hsa-let-7a-5p, hsa-miR-4650-3p, hsa-miR-3158-5p, hsa-miR-1229-3p, hsa-miR-873-5p, hsa-miR-665, hsa-miR-4278, hsa-miR-520d-5p, hsa-miR-6502-3p, hsa-miR-769-3p,
hsa-miR-4723-5p, hsa-miR-149-3p, hsa-miR-30e-5p, hsa-miR-526b-3p, hsa-miR-181a-2-3p, hsa-miR-195-5p, hsa-miR-3665, hsa-miR-6883-5p, hsa-miR-6750-5p, hsa-miR-2681-5p, hsa-let-7d-5p, hsa-miR-155-5p, hsa-miR-4728-5p, hsa-miR-383-5p, hsa-miR-615-3p, hsa-miR-548c-3p, hsa-miR-7-1-3p, hsa-miR-1248, hsa-miR-657, hsa-miR-4760-3p, hsa-miR-5688, hsa-miR-548at-5p, hsa-miR-5006-3p, hsa-let-7b-5p, hsa-miR-7111-5p,
hsa-miR-100-5p, hsa-miR-133a-3p, hsa-miR-4693-3p, hsa-miR-424-5p, hsa-miR-30b-5p, hsa-miR-4747-5p, hsa-miR-302c-5p, hsa-miR-6825-5p, hsa-miR-4720-5p, hsa-miR-5698, hsa-miR-363-3p, hsa-miR-5589-3p, hsa-miR-190a-3p, hsa-miR-586, hsa-miR-2355-5p, hsa-miR-103a-3p, hsa-miR-651-5p, hsa-miR-1237-3p, hsa-miR-1286, hsa-miR-3678-3p, hsa-miR-2392, hsa-miR-1468-3p, hsa-miR-625-5p, hsa-miR-2909, hsa-miR-3120-3p,
hsa-miR-206, hsa-miR-591, hsa-miR-548p, hsa-miR-4680-3p, hsa-miR-147a, hsa-miR-4295, hsa-miR-3121-3p, hsa-miR-4697-3p, hsa-miR-5681b, hsa-miR-4533, hsa-miR-6130, hsa-miR-34a-5p, hsa-miR-4451, hsa-miR-5588-5p, hsa-miR-4722-5p, hsa-miR-4784, hsa-miR-4755-5p, hsa-miR-4762-3p, hsa-miR-4739, hsa-miR-1260b, hsa-miR-1256, hsa-miR-4447, hsa-miR-6756-5p, hsa-miR-6859-5p, hsa-miR-520h,
hsa-miR-3609, hsa-miR-1290, hsa-miR-1321, hsa-miR-4740-5p, hsa-miR-3167
